Gene set: GOMF_CASPASE_BINDING
Species: Mus musculus
Database: MSigDB 2026.2.Mm, GO molecular function
Description: caspase binding
Exact source: GO:0089720

Members (15):
- Bcl2l10 (Bcl2-like 10)
- Bfar (bifunctional apoptosis regulator)
- Ctsg (cathepsin G)
- Fadd (Fas associated via death domain)
- Magea14 (MAGE family member A14)
- Magea2 (MAGE family member A2)
- Magea4 (MAGE family member A4)
- Magea5 (MAGE family member A5)
- Magea6 (MAGE family member A6)
- Magea9 (MAGE family member A9)
- Nlrc4 (NLR family, CARD domain containing 4)
- Nlrp2 (NLR family, pyrin domain containing 2)
- Nol3 (nucleolar protein 3 (apoptosis repressor with CARD domain))
- Riok3 (RIO kinase 3)
- Ripk2 (receptor (TNFRSF)-interacting serine-threonine kinase 2)
